Leukotriene C4 synthase (LTC4S)
Therapeutic Target Database, patented-recorded target

Gene: LTC4S
Synonyms: Leukotriene-C(4)Leukotriene C4 synthase synthase; Leukotriene-C(4) synthase; LTC4 synthase
Class: Carbon-sulfur lyase
EC number: EC 4.4.1.20
Function: Catalyzes the conjugation of leukotriene A4 with reduced glutathione to form leukotriene C4.

Drugs by highest clinical status
Patented: US20160326143, 50 (inhibitor); US20160326143, 28 (inhibitor); US20160326143, 3 (inhibitor); US20160326143, 38 (inhibitor)
